GOCC_ROD_PHOTORECEPTOR_DISC_MEMBRANE
Mus musculus, MSigDB 2026.2.Mm, GO cellular component

rod photoreceptor disc membrane

Exact source: GO:0120202

Members (7):
Abca4, Gucy2e, Gucy2f, Pde6a, Pde6b, Rgs9, Rho
